# hsa00592 alpha Linolenic acid metabolism

Organism: Homo sapiens
Source: miEAA, miRWalk Pathways mature

microRNAs (18):
- hsa-let-7b-5p
- hsa-miR-10a-5p
- hsa-miR-124-3p
- hsa-miR-128-3p
- hsa-miR-146b-5p
- hsa-miR-15a-5p
- hsa-miR-18a-3p
- hsa-miR-26b-5p
- hsa-miR-30a-5p
- hsa-miR-324-3p
- hsa-miR-335-5p
- hsa-miR-338-3p
- hsa-miR-423-3p
- hsa-miR-449c-5p
- hsa-miR-500a-3p
- hsa-miR-615-3p
- hsa-miR-92b-3p
- hsa-miR-92b-5p
